Organism: Mus musculus
Source: MSigDB 2026.2.Mm, GO biological process

Members (14):
- Acta2 (actin alpha 2, smooth muscle, aorta)
- Cygb (cytoglobin)
- Ddr2 (discoidin domain receptor family, member 2)
- Dgat1 (diacylglycerol O-acyltransferase 1)
- Fgfr1 (fibroblast growth factor receptor 1)
- Gclc (glutamate-cysteine ligase, catalytic subunit)
- Lep (leptin)
- Mrtfa (myocardin related transcription factor A)
- Myb (Myb proto-oncogene, transcription factor)
- Nr1d1 (nuclear receptor subfamily 1, group D, member 1)
- Pdgfb (platelet derived growth factor subunit B)
- Pdgfrb (platelet derived growth factor receptor, beta polypeptide)
- Rps6ka1 (ribosomal protein S6 kinase A1)
- Smo (smoothened, frizzled class receptor)

Gene set: GOBP_REGULATION_OF_HEPATIC_STELLATE_CELL_ACTIVATION
regulation of hepatic stellate cell activation
Exact source: GO:2000489
